microRNA set: NONMMUG000911
Species: Mus musculus
Database: miEAA, NPInter precursor

microRNAs (10):
mmu-mir-132, mmu-mir-122, mmu-mir-421, mmu-mir-145a, mmu-mir-27b, mmu-mir-212, mmu-mir-27a, mmu-mir-374b, mmu-mir-494, mmu-mir-455
